# survivin complex

Organism: Gallus gallus
Source: Gene Ontology annotations
Aspect: cellular component
Evidence codes: IEA electronic annotation

A protein complex that negatively regulates apoptotic processes. Complex contains a component which belongs to the family of baculoviral IAP (inhibitor of apoptosis) repeat-containing proteins.

Genes annotated directly (1):
- DIABLO (diablo IAP-binding mitochondrial protein): part of, IEA

Identifier: GO:1990713
Synonyms: Baculoviral IAP repeat-containing protein 5 complex
Parent terms: is a nuclear protein-containing complex
